Organism: Mus musculus
Source: DoRothEA
Confidence scale: A (highest, curated) to E (lowest, predicted from motifs or co-expression)

Confidence A, positive mode of regulation (15):
Cyp2d34, Serpina1c, Cyp2d9, Apoa4, Serpina1b, Serpina1d, Cyp2d22, Serpina1e, Cyp2d26, Cyp2d12, Cyp2d10, Cyp2d11, Shbg, Cyp2d40, Serpina1a

Transcription factor: Hnf4g (hepatocyte nuclear factor 4, gamma)
